microRNA set: Toxicity of botulinum toxin type E (BoNT/E)
Species: Homo sapiens
Database: miEAA, miRPathDB Reactome mature

microRNAs (1):
- hsa-miR-6728-3p
